Onchocerciasis
Homo sapiens, Enrichr library Rare Diseases GeneRIF Gene Lists

Set type: genes associated with a disease
Resource: https://www.ncbi.nlm.nih.gov/gene/about-generif

Genes (14):
- CYP3A5 (cytochrome P450 family 3 subfamily A member 5)
- CYP3A4 (cytochrome P450 family 3 subfamily A member 4)
- TNFRSF18 (TNF receptor superfamily member 18)
- IL17A (interleukin 17A)
- LYVE1 (lymphatic vessel endothelial hyaluronan receptor 1)
- TGFB1 (transforming growth factor beta 1)
- HLA-DQA1 (major histocompatibility complex, class II, DQ alpha 1)
- TCF7 (transcription factor 7)
- FCGR2A (Fc gamma receptor IIa)
- IL10 (interleukin 10)
- DSG1 (desmoglein 1)
- IL13 (interleukin 13)
- TNFSF18 (TNF superfamily member 18)
- WNT1 (Wnt family member 1)
